neuron differentiation
Xenopus tropicalis, Gene Ontology annotations

The process in which a relatively unspecialized cell acquires specialized features of a neuron.

Identifier: GO:0030182
Parent terms: is a cell differentiation; part of generation of neurons
Child terms with annotated genes: central nervous system neuron differentiation (18); hair cell differentiation (9); mechanoreceptor differentiation (8); photoreceptor cell differentiation (16); neuron fate commitment (12); neuron development (346); neuroendocrine cell differentiation (1); dopaminergic neuron differentiation (5); GABAergic neuron differentiation (1)
Aspect: biological process
Further genes annotated only to more specific terms: 359
Evidence codes: IBA biological aspect of ancestor; IEA electronic annotation; IMP mutant phenotype

Genes annotated directly (1):
- neurod2 (neuronal differentiation 2): acts upstream of or within, IMP PMID:30323019

Genes annotated directly: acts upstream of or within, IEA (13):
baiap2, dll1, dll3, fat4, LOC100485322, LOC100491133, LOC100491469, LOC101733045, myo7a, notch4, olig2, prdm12, shh

Genes annotated directly: involved in, IBA (90):
- acsl3 (acyl-CoA synthetase long chain family member 3)
- acsl4 (acyl-CoA synthetase long-chain family member 4)
- anos1 (anosmin 1)
- casp3.2 (caspase 3, gene 2)
- egfr (epidermal growth factor receptor)
- emx1 (empty spiracles homeobox 1)
- emx1l (empty spiracles homeobox 1 like)
- emx2 (empty spiracles homeobox 2)
- en1 (engrailed homeobox 1)
- en2 (engrailed homeobox 2)
- erbb2 (erb-b2 receptor tyrosine kinase 2)
- erbb3 (erb-b2 receptor tyrosine kinase 3)
- erbb4 (erb-b2 receptor tyrosine kinase 4)
- hes5 (hes family bHLH transcription factor 5 gene 1)
- hes5.10 (hairy and enhancer of split 5 gene 10)
- hes5.2 (hairy and enhancer of split 5, gene 2)
- hes5.4 (hairy and enhancer of split 5 gene 4)
- hes5.8 (hairy and enhancer of split 5, gene 8)
- id2 (inhibitor of DNA binding 2)
- id3 (inhibitor of DNA binding 3, HLH protein)
- id4 (inhibitor of DNA binding 4, HLH protein)
- insm1 (insulinoma associated 1)
- insm2 (insulinoma-associated 2)
- irx1 (iroquois homeobox 1)
- irx2 (iroquois homeobox 2)
- irx3 (iroquois homeobox 3)
- irx4 (iroquois homeobox 4)
- irx5 (iroquois homeobox 5)
- lhx1 (LIM homeobox 1)
- lhx2 (LIM homeobox 2)
- lhx3 (LIM homeobox 3)
- lhx4 (LIM homeobox 4)
- lhx5 (LIM homeobox 5)
- lhx6 (LIM homeobox 6)
- lhx8 (LIM homeobox 8)
- lhx9 (LIM homeobox 9)
- lmx1a (LIM homeobox transcription factor 1 alpha)
- lmx1b (LIM homeobox transcription factor 1, beta, gene 1)
- lmx1b.2 (LIM homeobox transcription factor 1, beta, gene 2)
- LOC493495 (wnt11 protein)
- met (MET proto-oncogene, receptor tyrosine kinase)
- not (notochord homeobox)
- nr2e3 (nuclear receptor subfamily 2 group E member 3)
- nrbp2 (nuclear receptor binding protein 2)
- otp (orthopedia homeobox)
- rtn3 (reticulon 3)
- rtn4 (reticulon 4)
- runx1 (RUNX family transcription factor 1)
- runx2 (RUNX family transcription factor 2)
- runx3 (RUNX family transcription factor 3)
- snph (syntaphilin)
- sox1 (SRY-box 1)
- sox11 (SRY-box 11)
- sox12 (SRY-box 12)
- sox14 (SRY-box 14)
- sox15 (SRY-box 15)
- sox2 (SRY-box 2)
- sox21 (SRY-box 21)
- sox3 (SRY-box 3)
- sox4 (SRY-box 4)
- tuba1al (tubulin alpha 1a like)
- tuba1b (tubulin alpha 1b)
- tuba1c (tubulin alpha 1c)
- tuba1cl.2 (tubulin alpha 1c like, gene 2)
- tuba1cl.3 (tubulin alpha 1c like, gene 3)
- tuba1l (tubulin alpha 1 like)
- tuba4a (tubulin alpha 4a)
- vax1 (ventral anterior homeobox 1)
- wnt1 (Wnt family member 1)
- wnt10a (Wnt family member 10A)
- wnt10b (Wnt family member 10B)
- wnt11 (Wnt family member 11)
- wnt11b (wingless-type MMTV integration site family, member 11B)
- wnt16 (Wnt family member 16)
- wnt2 (Wnt family member 2)
- wnt2b (Wnt family member 2B)
- wnt3 (Wnt family member 3)
- wnt3a (Wnt family member 3A)
- wnt3al (proto-oncogene Wnt-3 like)
- wnt4 (Wnt family member 4)
- wnt5a (Wnt family member 5A)
- wnt5b (Wnt family member 5B)
- wnt6 (Wnt family member 6)
- wnt7a (Wnt family member 7A)
- wnt7b (Wnt family member 7B)
- wnt7c (wingless-type MMTV integration site family, member 7c)
- wnt8a (Wnt family member 8A)
- wnt8b (Wnt family member 8B)
- wnt9a (wingless-type MMTV integration site family member 9A)
- wnt9b (Wnt family member 9B)
